Organism: Homo sapiens
Source: Enrichr library DepMap WG CRISPR Screens Sanger CellLines 2019
Set type: genes whose CRISPR knockout reduces the fitness of a cancer cell line
Resource: https://depmap.org/

Genes (493):
AASS, ABCA6, ABCB8, ABCD1, ABCD3, ACACA, ACAT1, ACIN1, ADAM2, ADK, ADPRM, ALDH3A2, ALDH9A1, ALG8, AMD1, AMY1B, ANLN, ANXA3, ANXA8L1, AP1G1, AP1S2, AP2A1, APOBEC3D, ARF1, ARF6,
ARHGEF12, ARHGEF35, ARPC2, ARPC3, ASCC3, ASNSD1, ATL2, ATP13A1, ATP5MF, ATP7A, AVIL, AZI2, B3GALNT1, BAP1, BARD1, BCKDHA, BDP1, BECN1, BIRC6, BLOC1S6, BNIP2, BORA, BPTF, BRCC3, BRPF1,
BTAF1, BTF3L4, BUD13, C14orf39, C19orf53, C2orf78, C6, C6orf47, CA5A, CAB39, CADM4, CAV1, CAV2, CCDC174, CCDC181, CCDC86, CCIN, CCNB1, CCNL1, CCNYL1, CD86, CDCA5, CDK12, CDK2, CDK4,
CELSR2, CENATAC, CENPH, CEP192, CERS5, CFC1, CFL1, CHCHD3, CHD4, CHKA, CHMP2B, CLTCL1, CMC2, CNEP1R1, CNOT1, CNTNAP3B, COG1, COG3, COMMD3, COP1, COX19, CPA6, CRIPT, CRLS1, CRTC2,
CSTF2, CTDNEP1, CTU1, CUL1, CUL4B, CXADR, CYTH1, DAP, DDX28, DDX3X, DDX42, DDX43, DEFB103A, DEFB103B, DEFB118, DEFB125, DEFB128, DEPP1, DIS3, DLST, DNAJA1, DNAJC10, DNAJC19, DNAJC3, DPP4,
DPPA3, DRC1, DRD5, DTWD1, DYDC1, DYNLL2, EAF1, EAPP, EDF1, EIF1AY, EIF3H, EIF4G1, EIF4G2, ELOVL4, EMC1, ENOX2, EP300, EPM2A, ERCC6-PGBD3, ERCC6L, ESCO2, ETNK1, EXOSC1, FAM185A, FAM25A,
FAM91A1, FCHO2, FCRL4, FHL5, FMC1-LUC7L2, FNBP1, FNTB, FOXP2, FRG2C, FTSJ3, G2E3, GAB1, GINM1, GLE1, GM2A, GMNN, GNAO1, GNAT3, GNPAT, GOLGA6C, GPNMB, GPR61, GTF2IRD2B, GYPE, H2AC12,
H2AC18, H2AC20, H2BC12, H3-3B, H3C15, H4C11, HDAC4, HMGB3, HMGXB3, HNRNPA1, HNRNPA1L2, HNRNPM, HOXC13, HP, HSD17B11, HSF2BP, HSP90B1, HSPD1, HUWE1, IDI1, IER3IP1, IFNA13, IFNAR1, IFT81, IGLON5,
IL36R, IMPDH2, INTS10, INTS12, INTS15, INTS5, IPO7, IPPK, IQCJ-SCHIP1, IRS4, ISY1-RAB43, ITPK1, JMJD6, KANSL1, KCNH5, KCNJ9, KCNRG, KDM1A, KIF14, KRAS, KRT18, KRT8, KRTAP22-2, KRTAP9-6, KXD1,
LAMTOR1, LAMTOR2, LCE2B, LCE3D, LCE5A, LDHB, LEMD3, LGALS9C, LIFR, LLPH, LRP2, LRRC37A3, LTAP1, MAGEA2, MAGEA9B, MAGED4, MANF, MANSC4, MAP1LC3B, MAPK8, MBOAT2, MED12, MED26, MED8, MEIG1,
MET, METAP1, METTL17, METTL18, METTL5, MICOS10, MICU1, MLST8, MOB4, MORN2, MPHOSPH8, MRPL35, MRPS31, MRPS35, MT1B, MTAP, MTHFD1, MYPOP, NAIP, NANS, NBAS, NBPF6, NCF1, NDC1, NDUFA5,
NDUFAB1, NDUFAF6, NECTIN4, NELFA, NFYA, NFYB, NIPA2, NIPBL, NMI, NMT1, NOL11, NOP2, NOTCH2NLA, NSD1, NSMCE3, NUCKS1, NUDCD1, NUMA1, NUP35, NXPE3, OARD1, OCM, OGDH, OGN, OLA1,
OPRM1, OSBP, OSTF1, OTUD5, PAF1, PCNP, PCP4L1, PDCD2, PDCD5, PDGFD, PDZD4, PDZD9, PEAR1, PELO, PFAS, PFDN1, PFN1, PGAP6, PHF20, PI16, PIGC, PIGY, PLA2G10, PLA2G4B, PLA2G7,
PLAC1, PLS3, PNISR, POGLUT1, PPAN-P2RY11, PPARG, PPAT, PPCS, PPIE, PPP1CA, PPP1R15B, PPP2R2A, PPP2R2C, PPP4R2, PRDX2, PRG4, PRP4K, PRR12, PSG2, PSMC5, PSMD8, PTBP1, PTTG2, PZP, RAB10,
RAB1A, RAB4A, RABL3, RALYL, RANBP2, RAP1GDS1, RBM47, RCOR1, RDM1, REP15, REPS1, RERG, RGS7, RHBDD1, RHCE, RHOF, RHOG, RHOT1, RNF123, RNF168, RNF4, RPAIN, RPL26L1, RRAGA, RRP36,
RSF1, RSPH10B2, RWDD4, SAMD4B, SAMD9L, SARNP, SCYL3, SDHB, SEC63, SENP2, SFSWAP, SGF29, SH3GL1, SHOC2, SLC12A2, SLC12A7, SLC26A5, SLC38A1, SLC6A8, SNAPIN, SNRNP48, SNRPA, SNX14, SOD2, SPTLC1,
SRI, SRP14, SRSF6, STK3, SYVN1, TAAR1, TADA2A, TADA2B, TADA3, TAF13, TAF5, TAS2R46, TBC1D10B, TBP, TDRD10, TEAD1, TEAD3, TEX44, TEX47, TFPI, TIMCC, TIMM23, TLK2, TM2D2, TMEM11,
TMEM201, TMEM258, TMX2, TNPO1, TRA2B, TRAPPC13, TRIR, TRPM7, TSHB, TSPAN31, TTC19, TTC7A, TVP23C, UAP1, UBA6, UBAP2L, UBE2H, UBR5, UFL1, UGT2B28, UNC50, UPK3BL1, UROD, USP1, USP34,
USP36, USP8, UXS1, VCPIP1, VDAC2, VGLL3, VHL, VMA21, VNN2, VPS13D, VPS16, VPS35, VPS36, VPS37A, WDFY2, WDR46, WDR48, WDR55, WDR7, WDR93, WNK1, WNT6, YLPM1, YME1L1, YPEL5,
YWHAZ, YY1, ZBED11, ZC3H13, ZC3H18, ZCWPW2, ZDHHC11, ZFX, ZMAT2, ZNF148, ZNF239, ZNF431, ZNF443, ZNF529, ZNF705D, ZNF705G, ZNF729, ZNF730

Set: NCI-H1993
